# regulation of abscisic acid biosynthetic process

Organism: Arabidopsis thaliana
Source: Gene Ontology annotations
Aspect: biological process
Evidence codes: IBA biological aspect of ancestor; IEA electronic annotation; IEP expression pattern; IMP mutant phenotype

Any process that modulates the frequency, rate or extent of the chemical reactions and pathways resulting in the formation of abscisic acid.

Genes annotated directly (11):
- ABA2 (NAD(P)-binding Rossmann-fold superfamily protein): acts upstream of or within, IMP PMID:17010113
- ABCG27 (ABC transporter G family member 27): involved in, IMP PMID:35699652
- AT1G13930 (oleosin-B3-like protein): involved in, IEA
- BDG1 (alpha/beta-Hydrolases superfamily protein): acts upstream of or within, IMP PMID:21610183
- EEL (Basic-leucine zipper (bZIP) transcription factor family protein): acts upstream of or within, IEP PMID:32690755
- ICE1 (basic helix-loop-helix (bHLH) DNA-binding superfamily protein): acts upstream of or within, IMP PMID:30570804
- MYB96 (myb domain protein 96): involved in, IMP PMID:25616734
- NRP1: involved in, IEA
- PUB43 (ARM repeat superfamily protein): involved in, IBA
- RGE1 (basic helix-loop-helix (bHLH) DNA-binding superfamily protein): acts upstream of or within, IMP PMID:30570804
- SAUL1 (senescence-associated E3 ubiquitin ligase 1): acts upstream of or within, IMP PMID:19309463 | involved in, IBA

Further genes annotated to more specific terms (8):
- AT1G36060 (Integrase-type DNA-binding superfamily protein)
- AT5G04760 (Duplicated homeodomain-like superfamily protein)
- TOR (target of rapamycin)
- AT1G22190 (Integrase-type DNA-binding superfamily protein)
- AT5G08520 (Duplicated homeodomain-like superfamily protein)
- FUS3 (AP2/B3-like transcriptional factor family protein)
- AT1G65690 (Late embryogenesis abundant (LEA) hydroxyproline-rich glycoprotein family)
- CLE25 (CLAVATA3/ESR-RELATED 25)

Identifier: GO:0010115
Synonyms: regulation of abscisic acid anabolism; regulation of abscisic acid biosynthesis; regulation of abscisic acid formation; regulation of abscisic acid synthesis
Parent terms: is a regulation of isoprenoid metabolic process; is a regulation of lipid biosynthetic process; is a regulation of alcohol biosynthetic process
Regulates: regulates abscisic acid biosynthetic process
Child terms with annotated genes: positive regulation of abscisic acid biosynthetic process (7); negative regulation of abscisic acid biosynthetic process (2)
